Set: coronary restenosis; coronary stenosis
Species: Homo sapiens
Database: Harmonizome dataset GAD Gene-Disease Associations
Description: disease cluster belonging to disease group cardiovascular (Genetic Association Database)
Set type: disease
Association: gene-disease associations curated from genetic association studies
Measurement: genetic association by data aggregation from genome-wide association and other genetic association studies

Genes (9):
APOE RXRA IL1RN IL1A IL1R1 ACE IL1B PPARA PPARG
